# septin complex

Organism: Gallus gallus
Source: Gene Ontology annotations
Aspect: cellular component
Evidence codes: IBA biological aspect of ancestor; IEA electronic annotation

A protein complex containing septins. Typically, these complexes contain multiple septins and are oligomeric.

Genes annotated directly (5):
- SEPTIN11 (septin 11): part of, IEA
- SEPTIN2L (septin 2 like): part of, IBA
- SEPTIN5 (septin 5): part of, IEA
- SEPTIN7 (septin 7): part of, IEA; IBA
- SEPTIN8 (septin 8): part of, IEA

Genes annotated directly: part of, IBA; IEA (7):
SEPTIN9, SEPTIN2, SEPTIN4, SEPTIN3, SEPTIN6, SEPTIN14, SEPTIN12

Identifier: GO:0031105
Parent terms: is a protein-containing complex; part of cell cortex; part of septin cytoskeleton
